# anterograde axonal transport

Organism: Xenopus tropicalis
Source: Gene Ontology annotations
Aspect: biological process
Evidence codes: IBA biological aspect of ancestor; IEA electronic annotation; ISS sequence or structural similarity

The directed movement of organelles or molecules along microtubules from the cell body toward the cell periphery in nerve cell axons.

Genes annotated directly (7):
- spast (spastin): acts upstream of or within, ISS
- arl8a (ARF like GTPase 8A): involved in, IBA
- bloc1s2 (biogenesis of lysosomal organelles complex-1, subunit 2): acts upstream of or within, ISS
- arl8b (ARF like GTPase 8B): involved in, IBA
- arl10b (ADP-ribosylation factor-like 10B): involved in, IBA
- bloc1s1 (biogenesis of lysosomal organelles complex 1 subunit 1): acts upstream of or within, ISS
- mgarp (mitochondria localized glutamic acid rich protein): acts upstream of or within, IEA

Further genes annotated to more specific terms (4):
ap3d1, ap3b2, dtnbp1, ap3b1

Identifier: GO:0008089
Synonyms: anterograde axon cargo transport
Parent terms: is a axonal transport
Child terms with annotated genes: anterograde synaptic vesicle transport (6)
